Organism: Mus musculus
Source: miEAA, GO Annotations indirect mature

microRNAs (10):
mmu-miR-124-3p, mmu-miR-340-5p, mmu-miR-425-5p, mmu-miR-9-5p, mmu-miR-1199-5p, mmu-miR-706, mmu-miR-200a-3p, mmu-miR-539-5p, mmu-miR-34b-5p, mmu-miR-148a-3p

microRNA set: hepatocyte growth factor receptor signaling pathway (GO:0048012)
